Organism: Mus musculus
Source: CellMarker 2.0
Tissue: Embryonic brain
Condition: normal

Marker genes (2):
- Lhx6 (LIM homeobox protein 6): experiment (PMID 31242409)
- Lamp5 (lysosomal-associated membrane protein family, member 5): experiment (PMID 31242409)

Cell type: Interneuron, Embryonic brain
Cell Ontology: CL:0000099
Papers: Single-Cell RNA-Seq Reveals Developmental Origins and Ontogenetic Stability of Neurexin Alternative Splicing Profiles. Cell reports 2019 (PMID 31242409)
